Organism: Homo sapiens
Source: Enrichr library Rare Diseases AutoRIF ARCHS4 Predictions
Set type: genes associated with a disease
Resource: https://amp.pharm.mssm.edu/geneshot/

Genes (200):
ACADS, ACADVL, ACAT1, ACO2, ACTA1, ACTN2, ADI1, ADPRHL1, ADRM1, ADSS1, AGL, ALDH4A1, ALPK3, AMPD1, ANKRD2, ANKRD23, APOBEC2, APOC1, ASB10, ASB2, ATP2A1, ATP5MC1, AURKAIP1, BCAP31, C10orf71,
CA3, CACNA1S, CASQ1, CHCHD10, CKM, CKMT2, CLIC5, CLUH, CMYA5, COQ8A, COQ9, CORO6, COX6A2, CRAT, CSRP3, CYC1, DCAF6, DCXR, DDT, DES, DHRS7C, DUSP13B, DUSP3, ECH1, ECHS1,
EIF3G, ENO3, ESRRA, ETFA, FABP3, FBP2, FBXO40, FHL1, FHL3, FITM1, FXYD1, FYCO1, GAMT, GOT1, GOT2, GPT, GPX4, GSTO1, GYS1, HADHB, HHATL, HJV, HRC, HSDL2, HSPB7,
HSPB8, IFRD2, ISOC2, JPH2, KEAP1, KIF1C, KLHL38, KLHL40, KLHL41, LDB3, LDHD, LMOD2, LRRC14B, LRRC2, LRRC20, LRRC39, MACROD1, MAF1, MAPKAPK3, MB, MDH2, MFN2, MRPL12, MRPL24, MRPL28,
MRPL37, MRPL41, MRPS15, MRPS24, MRPS34, MYADML2, MYBPC1, MYBPC2, MYF6, MYH2, MYH7, MYL1, MYL3, MYLK2, MYOM1, MYOM2, MYOM3, MYOT, MYOZ1, MYPN, NDUFAB1, NDUFS8, NDUFV1, NME2, NMRK2,
NRAP, NT5C1A, OAZ1, OBSCN, OGDH, PACSIN3, PEBP4, PERM1, PFKFB1, PGAM2, PGM1, PHB1, PHYH, PLPP7, POLR2E, PPDPFL, PPIF, PPP1R3A, PPP1R3C, PRELID1, PROB1, PSMD8, PTGES2, PTP4A3, PYGM,
RAD23A, RILP, RP5-966M1.6, RPL3L, SCN4A, SDHA, SDHB, SGCA, SGCG, SH3BGR, SHISA4, SHMT1, SLC25A11, SLC25A4, SLN, SMCO1, SMTNL1, SMTNL2, SMYD1, SNRPB, SNTA1, SPR, SRL, STAC3, STBD1,
STYXL2, SYNPO, SYPL2, TCAP, TCEA3, TMEM38A, TMEM52, TMOD4, TNNC1, TNNC2, TNNI2, TNNT1, TNNT3, TRDN, TRIM54, TRIP10, TUFM, TXLNB, UNC45B, UQCRC1, UQCRFS1, USP13, WI2-1896O14.1, XIRP2, YBX3

Gene set: Coenzyme Q cytochrome c reductase deficiency of
